Organism: Caenorhabditis elegans
Source: WormEnrichr library GO Cellular Component GeneRIF Predicted zscore
Set type: genes predicted for the term from their co-expression with genes already linked to it

Genes (200):
aakg-1 afd-1 ajm-1 akap-1 apb-1 apl-1 ark-1 asd-2 attf-3 atx-2 B0353.1 bam-2 blmp-1 bris-1 C06B8.7 cand-1 cbp-1 cdap-2 ced-1 chc-1 cip-2A clr-1 cmtr-1 cnk-1 cogc-1
copa-1 copb-1 copb-2 csnk-1 cul-3 daf-2 ddr-2 denn-4 dep-1 dgn-1 dhhc-8 dip-2 dnbp-1 dys-1 eat-17 eel-1 efl-2 ego-2 emc-1 enpl-1 epg-3 epg-5 etr-1 F07C6.4 F10G8.8
F26F12.3 F28C1.3 F39C12.1 fasn-1 fdgt-1 fhip-1 fln-2 frl-1 frm-2 frm-7 fzr-1 gap-3 gbf-1 gck-3 gck-4 gei-1 gei-8 glo-4 gly-7 gon-2 H05C05.1 hecd-1 hpo-11 hpo-29 hum-1
inf-1 jac-1 K09F5.6 kdin-1 laf-1 larp-1 lat-1 let-526 let-711 lin-23 lin-36 lin-59 lrp-2 lst-6 M01B12.4 M03C11.3 mask-1 max-2 mca-3 mel-11 mig-38 mig-6 mon-2 mrck-1 mtm-10
nhl-2 npp-7 pac-1 pad-1 par-1 pcf-11 pezo-1 phkb-1 phkg-1 pifk-1A pigw-1 pis-1 pld-1 plx-1 pqn-20 pqn-41 pqn-87 psme-4 ptp-3 R04E5.8 R06F6.8 R148.3 rab-1 rab-11.1 rabx-5
rbc-1 rbc-2 ret-1 rga-4 rhgf-3 rho-1 rin-1 rle-1 rme-8 rpm-1 rsks-1 sam-10 sax-7 scyl-1 sec-16A.1 sec-23 sec-24.1 sel-2 set-16 shn-1 sma-1 sma-9 smp-1 snf-6 snrp-200
snx-13 spc-1 sqd-1 ssl-1 sup-37 syd-2 T04B8.5 T23B5.3 T28C6.7 tat-5 tbc-14 tftc-1 tol-1 tsg-101 ttc-7 tub-2 ubxn-3 unc-116 unc-16 unc-33 unc-34 unc-44 unc-60 unc-68 unc-70
unc-73 uso-1 vab-1 vab-10 vbh-1 vgln-1 vps-13D W06H8.6 wdfy-3 wnk-1 xrn-1 Y39A1A.22 Y41D4A.4 Y50D7A.8 Y53F4B.18 Y55B1AR.2 Y56A3A.2 Y59C2A.2 Y71F9AL.9 Y71G12B.13 Y75B8A.6 zfp-1 ZK688.5 zoo-1 zyg-8

Gene list: AP-1 adaptor complex (GO:0030121)
